Organism: Rattus norvegicus
Source: miEAA, GO Annotations indirect mature

microRNAs (9):
- rno-miR-132-3p
- rno-miR-144-3p
- rno-miR-21-3p
- rno-miR-21-5p
- rno-miR-212-3p
- rno-miR-216a-5p
- rno-miR-26a-5p
- rno-miR-26b-5p
- rno-miR-351-5p

microRNA set: anaphase-promoting complex binding (GO:0010997)
